Organism: Homo sapiens
Source: ChIP-Atlas target genes
Method: ChIP-seq peaks within 1 kb of the transcription start site, averaged over public experiments; at most 1,000 genes are listed

Genes ranked by mean peak score (1000):
MPHOSPH6, SOCS2, KAT6B, KLC1, PNMT, ZNF670, GARS1, UBASH3B, DNMBP, GTPBP3, CALM1, UBE2L3, ANO8, LRRC37A3, FAM227B, DTWD1, NBPF1, PSMD9, HPD, MTRNR2L8, BCL2L1, TET3, SDHD, HNRNPD, MTF2,
DNAJB2, MTX1, TARS3, NBN, UVSSA, COX19, TPK1, DOCK3, SLC44A2, NUCKS1, CLCC1, PGS1, ZNF341, AFF1, NOTCH2NLC, NOXA1, LIMD1, MACROD1, PEX3, ADAT2, RIMBP3C, RIMBP3B, DNAJB1, ATF3, DOCK8,
TIMM22, BFSP1, MYLIP, NOTCH2NLA, PRDX1, PDXDC1, AHI1, RELA, FAF1, PCIF1, PHC2, IRAK2, MTRNR2L2, TIPARP, ZFYVE9, DSTYK, VASP, ZNF668, ZNF646, RESF1, MEAF6, DHRS13, LIN9, NELFA, PHACTR2,
PELI1, CCDC88A, RDX, SEC61A1, MKNK2, STK17A, RFX1, ARID5A, DESI2, SNX18, MPPE1, TEAD1, DCAF10, IGF2R, CRKL, LZTR1, C1orf53, ACBD6, PPARD, CRTAP, FILIP1L, FKBP5, CMTR2, BAG2, HEBP2,
PKIG, SEMA3C, CDS1, TSEN15, RNF24, FXN, JMJD1C, KMT2A, BCAP29, BRPF1, ANKRD36, USP35, KCTD21, CYP4V2, WASL, NFKBIA, MYO5A, KDM1A, NDFIP2, TMEM41A, PHF19, SIRT1, SGK3, GOLPH3, LDLRAP1,
DPY19L4, ASNS, CAPN2, FZD1, NUDT3, EFR3A, SETD1A, STX18, NFKBIZ, SLX9, SLC25A51, CDC42SE1, DNAJC25-GNG10, DNAJC25, RELL1, SMAGP, RXRA, SDCBP, CCDC50, ENOSF1, RASSF5, FAM3C, SLC7A5, GORASP2, NFIB,
EML5, DYNLL2, TACC1, TADA1, ELF2, ATL1, ZNF76, SGK1, DRG2, GCLM, SLC25A23, NRBP1, USP25, GBA1, NOTCH2, UBE2S, POMZP3, EGLN1, EPB41, ZNF786, SAYSD1, FAM47E, ZNF3, SKIL, ZFP64,
SESN2, VWA8, ANKRD36C, SH3BP2, NAE1, SEMA7A, SSNA1, ANAPC2, YBEY, MCM3AP, H4C11, XPR1, RIMBP3, YPEL1, CYREN, C17orf58, PRICKLE1, ADARB1, PSIP1, MBD1, FAM133B, TMEM54, H3-3B, CTNNB1, DYNC1LI1,
ZCCHC3, SRSF7, GALNT12, ZNF664-RFLNA, ZNF664, MAFF, DYNC2I2, GSTP1, CSRNP2, IER5, CELF5, ERRFI1, BIRC2, RNF168, CCDC92, INTS15, COXFA4, SERP1, EIF2A, MKRN2, TMEM242, HOXC5, CHD1L, H2AX, CDC73,
ZFAND5, TP53BP2, CCSER2, BCAR3, TRIB1, SRD5A3, PARP1, TWSG1, SCARB2, CD55, LANCL2, AHCY, LPGAT1, MATCAP2, TRIM44, RAD54L2, ANKRD40, ACAP2, MAP3K14, KDM7A, ERBIN, TES, ASXL1, CIZ1, CBFA2T2,
TNPO1, HEXB, TNFSF9, SLC29A3, SMAD5, DCP1A, GADD45A, H2AZ2, ASPH, DRAP1, C11orf68, PUS7, DERL1, SLC25A1, TMEM50B, MRPL40, HIRA, RNF141, YAP1, CLTB, TTC21B, PIK3C2B, ARL5A, PLEKHF2, PDLIM7,
TMEM68, TGS1, RSAD1, BNIP3, RCOR3, NUDT4B, FAM53C, CDC25C, CEP135, ST3GAL2, AMZ2, SPECC1, ZNF862, H4C15, H4C14, SRXN1, SOD2, BRWD1, NR6A1, MKRN1, AHCTF1, POGLUT3, CCNL1, DYRK3, JAK1,
TMEM191B, YWHAG, CLIP2, RASA2, DENND4B, HEMK2, PANX1, GNB4, ENDOD1, KANSL1, ITPR2, SESN1, TAF1B, HLCS, JPT1, GGNBP2, NDUFS7, PRDM2, DCTD, TOB1, SFSWAP, LBR, CNPY3, PRELID3A, ATP6V0E2,
PPA2, VRK2, DOCK6, PIK3R1, IFRD1, ZNF32, H4C12, SLC66A3, GXYLT1, DAB2, CHMP4B, PUM2, NUDT4, PDE4A, ZNF398, RNF125, ITGAV, RILP, RNPEP, RNF216, KXD1, ERN1, TMEM37, BICD1, MND1,
RPL7, RDH10, POMGNT2, USP3, CYRIB, TTC23, LRRC28, CLK3, ROCK2, H3C13, ATXN7L1, ANO10, SPTAN1, C5orf24, LYRM9, HNRNPH1, ITGB1, DEF8, PTBP3, SORBS1, AP3S1, FRA10AC1, DENND6A, RAB11FIP1, B4GALNT1,
ZNF18, ABHD3, RELT, ANKRD36B, DNM1, NKIRAS1, HACE1, GPCPD1, AMACR, FGFR1, PPP2R5A, PRDM1, DNAJC6, H2BC18, CD164, DTWD2, C21orf91, DDI2, RMDN2, COX5A, CTTN, ATAD2, CALM2, COQ2, MACROH2A1,
TFAM, INKA2, NEK7, USP33, PDLIM5, NDUFAF6, METTL9, PXT1, KCTD20, PLAGL1, STAT1, NFE2L2, CEP68, GALNT11, CDKN2C, NUDT8, UIMC1, VPS4A, TMEM181, ELMOD2, POLG, RPL15, ZFP69B, H6PD, PLAG1,
CHCHD7, XPC, VPS37D, LSM3, IMMP2L, SNAPC3, ACVR1, ZNF277, NT5DC1, DOCK4, PAK2, DEGS1, ABHD5, RHOBTB3, NOCT, LOC100287896, LIPT2, TPM4, UTS2B, SPATA9, LLGL1, ARHGEF12, RHEB, RALBP1, ZC3H14,
SS18, PSMA1, TBCA, RABGAP1L, COX18, TCEA2, MAP4K5, MED13L, OTUD7B, ACTR3B, FUCA2, AGK, ESYT2, BACH1, UBR4, SNX30, FCHO2, FAM120B, MRPL44, TRAF6, RAG1, PPIL2, EPM2A, STK38L, LIG4,
ABHD13, FOXJ3, CAPRIN2, SYNJ2, SUPT5H, ATP8B1, FAM89A, HARBI1, ATG13, ATAD2B, SUB1, LYPLA1, XKR9, RABGEF1, LACTB2, CDKN2AIP, FAM222A, KCTD3, NDST2, HIPK3, GAN, SPPL2A, SLC29A2, KBTBD8, DHX9,
SQSTM1, REST, SMARCD2, NXF1, BHLHE40, DNAJC9, SKP1, FAM168B, DGAT1, IER5L, FBXW2, SFT2D3, MAP3K4, DST, POLR2J3, MAPK1, CDK17, CGN, SLC16A1, TJP2, BMP2K, COMT, DOP1B, DCLRE1B, AP4B1,
IQSEC3, DOCK7, DSE, TMX4, PPP2R5B, ATR, POFUT3, PHACTR4, CYP20A1, LDLRAD3, FBXL4, TRIM24, MPC1, CSRNP1, SMAP1, CMPK2, DUSP1, PRKAG2, DYNLT2, ERMARD, SLC24A1, INTS14, SLC25A24, TRIM25, AGRN,
PARP4, IQGAP2, STRIP2, ZNF326, MFAP3L, TPD52, FOSL1, MAN2A2, MOB4, NCOA7, HBEGF, SMARCE1, ERMP1, GTF2H4, SLC44A1, RBBP8NL, HINT1, RNF2, SANBR, SLC48A1, SRPK1, LATS1, TAL1, H3-3A, REX1BD,
RERE, OSCAR, NDUFA3, HYLS1, SMAD4, GLUL, NR2C1, IQSEC1, CNKSR3, TOP3B, WASHC4, DMTF1, DMTN, B3GALT4, NOTCH2NLB, MAN2C1, OSGIN2, LRWD1, ALKBH4, DDX59, LNPEP, PIGH, MAN1A2, GLCCI1, RANGAP1,
CDK9, BAZ2B, PAXBP1, SMPD3, SEC61B, ALG2, URGCP, HOXB9, SURF4, STX7, MICOS13, HSD11B1L, STX16, DNAJC1, CITED4, EXOC2, NSFL1C, SEC31A, FTH1, VPS36, SMIM14, DUSP10, SLTM, PDE8A, TRIM58,
RFK, PKD2L2, SH3BP5, DGCR6L, NCOA4, MIOS, SLC35F5, ZNF425, RPS20, FDX1, CEBPA, EML4, NCKAP1, MTRES1, ANXA5, ZNF770, SLC25A40, DBF4, UCKL1, CITED2, ABCA2, SLC35F2, PGBD2, TTC33, ATL3,
ALDH9A1, SPIDR, HECTD1, TUBB4B, GYG1, HNRNPLL, TELO2, TRAM2, DTNB, ODC1, RBM47, PCBD2, FOXP4, ATP1B3, MCUR1, RNASEH2C, PROS1, MANBA, TEC, RAB3IP, PLCG2, AKT2, LRRC37B, FBXO4, B4GALT7,
ARHGEF11, CBFB, AHCYL2, KDM3B, FOXN3, AARS2, AP3S2, TATDN3, NSL1, FEM1B, SLC25A33, MAPKAPK3, VHL, SLC27A4, S1PR4, ZKSCAN2, SERPINB1, E2F6, TRUB2, COQ4, DCXR, SNX33, YTHDF2, LPIN1, TIGAR,
KLF7, MAPK14, ITGB3, MPND, RNF19A, ITSN1, MYO18A, MEGF9, SMAD3, CRBN, ACSL3, SLC29A1, WTAP, PDCD6IP, GRHL3, ZCCHC14, PDXK, PDK1, QSOX1, HIP1, GPSM2, CARNMT1, MYL12B, HNRNPF, CRYZL1,
MEIG1, IMPDH1, FAM171A2, RAC1, ATP11B, CCDC57, UBE2D4, RMND1, DCPH1, TTC3, KMT5B, PFKFB3, CPSF1, TUBB2A, GAREM1, PIGP, REPS1, ARHGAP26, ZNF652, TET2, HUS1, SUPT3H, NEK9, NDRG1, ARMC8,
TAF4B, LEMD2, KBTBD7, FGFBP3, RIPK2, ARSB, GRHL2, TM7SF3, FGD4, FER, TBC1D9B, MAP3K5, CNIH1, PDIK1L, ST7, QTMAN, PEX7, PHIP, UCK2, MGRN1, VKORC1, NUDT15, SDHAF1, PSMG2, UGCG,
SERTAD2, SDE2, GDF5, CREM, TMEM123, FEM1C, MARCHF6, VPS13C, KANSL3, PRKAB2, CEP250, IL6ST, REXO2, GPBP1, ADAMTS3, STT3B, SPRY4, DCAF5, CDR2L, KMT2C, IFRD2, PXK, CLN6, MAPK8, PRDM8,
ID1, BTBD1, SEC22C, NLRX1, QSER1, TOR1B, STX11, PRPSAP1, ELAPOR2, GTF2H2C, ROBO3, IL17D, PTBP1, NT5C, CMSS1, SPATS2, HERPUD1, GSN, COX20, HERC3, NRROS, ZNF451, TFRC, TIGD1, EIF4E2,
NOTCH1, MTHFD2, GTF2H2C_2, MROH1, RTL10, GNB1L, CCDC71L, FNDC3A, MTMR12, LAPTM4B, DYNC2I1, RASGEF1B, MAD2L1BP, PRKAR2B, ITPR3, DNPH1, PLK3, SSBP2, MPHOSPH10, MCEE, SARAF, AGO3, RNFT1, GLRX2, USP47,
UBE2D3, ACOT7, TBC1D13, ETS1, HSPB1, P2RY1, KRAS, LATS2, C15orf61, FOS, PPP1R37, TCF12, ZGPAT, TFEB, ARFRP1, LRP12, BOD1, NPL, MRPL21, IGHMBP2, AURKAIP1, TMEM245, GAA, EPHX1, LRP6,
HOMER1, SEMA4B, OTUD3, LMNA, HNRNPA3, RPL6, TOR1AIP1, LMO4, B3GALNT2, SMN2, SMN1, NABP1, MAT2A, STMP1, RUNX1T1, LMBR1, ZFAND6, MORC3, FOXP1, SNRNP35, VEZT, RMC1, FGD6, RNF220, SMIM10L1,
PRH1-TAS2R14, SNAP29, PI4KA, SSH1, CNTRL, AK3, PSEN2, GPHRB, DERA, ECE1, GFUS, EPS15, ARHGEF1, MRPL39, TEX10, SNX15, CDC42BPG, PTPN11, CEP76, LRRC8B, GP1BB, PRMT2IP, NIPA1, TMEM131L, SLC30A5,
MTFR1L, CBLL1, PIP4P2, HMGB1, CPD, KAT6A, CYTH1, DGCR8, PHF3, KMT2D, LRP11, HGSNAT, DYNLT1, COTL1, ZNF609, KATNBL1, GRAMD1C, FBXO48, APLF, ATL2, PAQR8, CCNC, ABCB10, FBXO8, CEP44,
PAG1, PPP3CC, HIPK1, ELOVL7, C17orf75, NCOA5, ANKRD46, CCDC107, ARSG, TLE4, LRRC10B, FNBP1, CBX1, ZNF143, LPIN2, JUND, DR1, ZNF799, ATRN, RABGAP1, PARD6B, PIK3CA, C22orf39, SNX9, SYDE2,
KHK, CTR9, FSCN1, ELOVL1, TCF7, P4HA1, THEM6, PAIP1, CACTIN, DRAM1, SLC9B2, CHMP7, OXR1, EPB41L5, PALS1, DENND1B, FBXO22, PRRC2B, DNMT3B, ZNF318, PKN3, NDFIP1, ADPGK, ZBTB21, SLC40A1

Factor: BCOR (BCL6 corepressor)
